MED15
Homo sapiens, miEAA, NPInter mature

microRNAs (19):
- hsa-miR-130a-3p
- hsa-miR-130b-3p
- hsa-miR-149-3p
- hsa-miR-186-3p
- hsa-miR-212-5p
- hsa-miR-296-3p
- hsa-miR-301a-3p
- hsa-miR-301b-3p
- hsa-miR-3064-3p
- hsa-miR-324-3p
- hsa-miR-331-3p
- hsa-miR-3666
- hsa-miR-4295
- hsa-miR-454-3p
- hsa-miR-485-3p
- hsa-miR-491-3p
- hsa-miR-6504-3p
- hsa-miR-665
- hsa-miR-744-3p
